Organism: Saccharomyces cerevisiae S288C
Source: Gene Ontology annotations
Aspect: molecular function
Evidence codes: IBA biological aspect of ancestor

Genes annotated directly (3):
- DSL1 (Dsl1p): enables, IBA
- MAD1 (coiled-coil domain-containing protein MAD1): enables, IBA
- SPC105 (kinetochore-microtubule binding complex subunit SPC105): enables, IBA

GO term: kinetochore adaptor activity
The binding activity of a protein that brings the kinetochore and another molecule into contact, permitting those molecules to function in a coordinated way.
Identifier: GO:0140483
Parent terms: is a protein-macromolecule adaptor activity
